Organism: Homo sapiens
Source: Human Phenotype Ontology gene annotations

Genes in whose patients this phenotype was looked for and not seen (2):
- BNIP1 (BCL2 interacting protein 1): spondyloepiphyseal dysplasia, Holling type (OMIM:621345, 0/1)
- SLC35C1 (solute carrier family 35 member C1): leukocyte adhesion deficiency type II (OMIM:266265, 0/2)

Further genes annotated to more specific terms (36):
- ADAT3 (adenosine deaminase tRNA specific 3)
- AIP (AHR interacting HSP90 co-chaperone)
- ALG12 (ALG12 alpha-1,6-mannosyltransferase)
- CDK4 (cyclin dependent kinase 4)
- CTSK (cathepsin K)
- DCAF17 (DDB1 and CUL4 associated factor 17)
- DNA2 (DNA replication helicase/nuclease 2)
- GALT (galactose-1-phosphate uridylyltransferase)
- GH1 (growth hormone 1)
- GHR (growth hormone receptor)
- GHRHR (growth hormone releasing hormone receptor)
- GHSR (growth hormone secretagogue receptor)
- GLI2 (GLI family zinc finger 2)
- GPR101 (G protein-coupled receptor 101)
- HPGD (15-hydroxyprostaglandin dehydrogenase)
- IGF1 (insulin like growth factor 1)
- IGF1R (insulin like growth factor 1 receptor)
- IGFALS (insulin like growth factor binding protein acid labile subunit)
- KIAA0753 (KIAA0753)
- MCTP2 (multiple C2 and transmembrane domain containing 2)
- MED12 (mediator complex subunit 12)
- MEN1 (menin 1)
- MPDU1 (mannose-P-dolichol utilization defect 1)
- NFKB2 (nuclear factor kappa B subunit 2)
- OTX2 (orthodenticle homeobox 2)
- PDE11A (phosphodiesterase 11A)
- PGM1 (phosphoglucomutase 1)
- PRKAR1A (protein kinase cAMP-dependent type I regulatory subunit alpha)
- PTBP1 (polypyrimidine tract binding protein 1)
- RBM28 (RNA binding motif protein 28)
- ROBO1 (roundabout guidance receptor 1)
- SIK3 (SIK family kinase 3)
- SLCO2A1 (solute carrier organic anion transporter family member 2A1)
- SMPD1 (sphingomyelin phosphodiesterase 1)
- SOX3 (SRY-box transcription factor 3)
- STAT5B (signal transducer and activator of transcription 5B)

Phenotype: Abnormal circulating insulin-like growth factor 1 concentration
An anomalous level of insulin-like growth factor 1 (IGF1) in the blood circulation.
Identifier: HP:0030352
Synonyms: Abnormal serum insulin-like growth factor 1 level
Parent terms: is a Abnormal circulating hormone concentration
Child terms with annotated genes: Increased circulating insulin-like growth factor 1 concentration (6); Decreased circulating insulin-like growth factor 1 concentration (30)
